Organism: Homo sapiens
Source: DSigDB
Evidence: PubChem bioassay activity

Targets (1):
- ESR1 (estrogen receptor 1): Potency 9.797 uM

Compound: 4-Hydroxybenzophenone
